Phenotype: increased replication fork arrest at tRNA locus
Species: Schizosaccharomyces pombe
Database: PomBase single-locus phenotype annotations
Description: A cellular process phenotype observed in the vegetative growth phase of the life cycle in which replication fork arrest at abnormal replication fork arrest at sites within the eukaryotic tRNA transcription unit occurs to a greater extent than normal.
Identifier: FYPO:0003922
Synonyms: increased replication fork arrest at tRNA genes; increased replication fork arrest at tRNA locus during vegetative growth
Parent terms: is a abnormal replication fork arrest

Genes whose perturbation gives this phenotype (1):
- pfh1 (DNA repair and recombination protein): pfh1+ (wild_type, Knockdown, gel electrophoresis) PMID:22426534
